Phenotype: anterior pharyngeal organ
Species: Drosophila melanogaster
Database: FlyBase phenotype annotations (phenotypic class, or the anatomical structure affected)
Description: Sensillum of the lateral part of the embryonic/larval dorsal pouch (Campos-Ortega and Hartenstein, 1997). It contains a single neuron (first seen at embryonic stage 15) that is located dorsal to Bolwig's nerve (at stages 16-17) and fasciculates with the lateropharyngeal nerve (SN-V).
Identifier: FBbt:00002687
Synonyms: apo
Parent terms: is a larval ocular segment sense organ; is a larval mandibular segment sense organ; part of embryonic/larval dorsal pouch

Genes whose perturbation gives this phenotype (1):
- btd (buttonhead): btd<XG> PMID:7915837
